positive regulation of circadian rhythm
Macaca mulatta, Gene Ontology annotations

Any process that activates or increases the frequency, rate or extent of a circadian rhythm behavior.

Identifier: GO:0042753
Synonyms: up regulation of circadian rhythm; up-regulation of circadian rhythm; upregulation of circadian rhythm
Parent terms: is a regulation of circadian rhythm; is a positive regulation of biological process
Regulates: positively regulates circadian rhythm
Child terms with annotated genes: positive regulation of circadian sleep/wake cycle, wakefulness (1)
Aspect: biological process
Evidence codes: IEA electronic annotation

Genes annotated directly: involved in, IEA (9):
CLOCK, THRAP3, RORA, NKX2-1, FBXW11, BMAL2, BTRC, KAT5, BMAL1

Further genes annotated to more specific terms (1):
NLGN1
